Organism: Bos taurus
Source: Gene Ontology annotations
Aspect: cellular component
Evidence codes: IBA biological aspect of ancestor; IEA electronic annotation; ISS sequence or structural similarity

Genes annotated directly (4):
- GOLGA2 (golgin A2): is active in, IBA
- GPHR (G protein-coupled receptor 89A): is active in, IBA | located in, ISS
- ATP2C1 (ATPase secretory pathway Ca2+ transporting 1): located in, ISS; IEA
- TMEM115 (transmembrane protein 115): located in, IEA; ISS | is active in, IBA

Genes annotated directly: located in, IEA (50):
- ABCA2 (ATP binding cassette subfamily A member 2)
- B4GALNT3 (beta-1,4-N-acetyl-galactosaminyltransferase 3)
- B4GALNT4 (beta-1,4-N-acetyl-galactosaminyltransferase 4)
- B4GALT1 (beta-1,4-galactosyltransferase 1)
- B4GALT2 (beta-1,4-galactosyltransferase 2)
- B4GALT3 (beta-1,4-galactosyltransferase 3)
- B4GALT4 (beta-1,4-galactosyltransferase 4)
- B4GALT5 (beta-1,4-galactosyltransferase 5)
- B4GALT6 (beta-1,4-galactosyltransferase 6)
- CHPF (chondroitin polymerizing factor)
- CHPF2 (chondroitin polymerizing factor 2)
- CHSY1 (chondroitin sulfate synthase 1)
- CHSY3 (chondroitin sulfate synthase 3)
- CSGALNACT1 (chondroitin sulfate N-acetylgalactosaminyltransferase 1)
- CSGALNACT2 (chondroitin sulfate N-acetylgalactosaminyltransferase 2)
- F6QK68
- FUT1 (fucosyltransferase 1)
- FUT2 (fucosyltransferase 2)
- FUT2B (fucosyltransferase 2B)
- FUT4 (fucosyltransferase 4)
- FUT6 (fucosyltransferase 6)
- FUT8 (fucosyltransferase 8)
- FUT9 (fucosyltransferase 9)
- GAL3ST3 (galactose-3-O-sulfotransferase 3)
- GAL3ST4 (galactose-3-O-sulfotransferase 4)
- GALNT1 (polypeptide N-acetylgalactosaminyltransferase 1)
- GALNT13 (polypeptide N-acetylgalactosaminyltransferase 13)
- GALNT2 (polypeptide N-acetylgalactosaminyltransferase 2)
- GGTA1 (glycoprotein alpha-galactosyltransferase 1)
- GOLPH3L (golgi phosphoprotein 3 like)
- HACE1 (HECT domain and ankyrin repeat containing E3 ubiquitin protein ligase 1)
- INPP5E (inositol polyphosphate-5-phosphatase E)
- LOC617301 (UDP-glucuronic acid decarboxylase 1-like)
- NAGPA (N-acetylglucosamine-1-phosphodiester alpha-N-acetylglucosaminidase)
- NSG1 (neuronal vesicle trafficking associated 1)
- NSG2 (neuronal vesicle trafficking associated 2)
- PSENEN (presenilin enhancer, gamma-secretase subunit)
- RAB21 (RAB21, member RAS oncogene family)
- SAR1A (secretion associated Ras related GTPase 1A)
- SAR1B (secretion associated Ras related GTPase 1B)
- SCFD1 (sec1 family domain containing 1)
- SLC30A5 (solute carrier family 30 member 5)
- SORT1 (sortilin 1)
- ST3GAL1 (ST3 beta-galactoside alpha-2,3-sialyltransferase 1)
- ST3GAL3 (ST3 beta-galactoside alpha-2,3-sialyltransferase 3)
- ST3GAL4 (ST3 beta-galactoside alpha-2,3-sialyltransferase 4)
- ST6GAL1 (ST6 beta-galactoside alpha-2,6-sialyltransferase 1)
- ST6GAL2 (ST6 beta-galactoside alpha-2,6-sialyltransferase 2)
- TMEM87A (transmembrane protein 87A)
- UXS1 (UDP-glucuronate decarboxylase 1)

Further genes annotated to more specific terms (2):
ATL1, SLC30A7

GO term: Golgi cisterna membrane
The lipid bilayer surrounding any of the thin, flattened compartments that form the central portion of the Golgi complex.
Identifier: GO:0032580
Synonyms: Golgi apparatus cisterna membrane; Golgi stack membrane
Parent terms: is a organelle membrane; part of Golgi cisterna
Child terms with annotated genes: Golgi cis cisterna membrane (4); Golgi medial cisterna membrane (1); Golgi trans cisterna membrane (1)
